Organism: Schizosaccharomyces pombe
Source: PomBase single-locus phenotype annotations

Genes whose perturbation gives this phenotype (14):
- hrp1 (CENP-A chaperone, CHD family Hrp1): hrp1delta (deletion, Chromatin immunoprecipitation experiment) PMID:28904333
- mis6 (centromere connector protein mis6): mis6-302 (amino_acid_mutation, Not assayed or wild type, microscopy) PMID:12719471
- fft3 (protein Fft3): fft3delta (deletion, Chromatin immunoprecipitation experiment) PMID:21437270
- ccp1 (CENP-A histone disassembly chaperone Ccp1): ccp1+ (wild_type, Overexpression, Other) PMID:27666591
- mis16 (histone H4 chaperone, CENP-A recruiting complex CENP-A chaperone Mis16): mis16-53 (unknown, Not assayed or wild type, gel electrophoresis) PMID:15369671
- iec1 (Ino80 complex subunit Iec1): iec1delta (deletion, Chromatin immunoprecipitation experiment) PMID:28904333
- mis15 (kinetochore protein Mis15): mis15-68 (amino_acid_mutation, Not assayed or wild type, gel electrophoresis) PMID:15369671
- mis14 (MIS12/MIND complex Mis14/Nsl1): mis14-271 (amino_acid_mutation, Not assayed or wild type, gel electrophoresis) PMID:15369671
- scm3 (CENP-A histone chaperone Scm3): scm3-106 (amino_acid_mutation, Not assayed or wild type, microscopy) PMID:19217404; scm3-106 (amino_acid_mutation, Not assayed or wild type, Co-immunoprecipitation experiment) PMID:19217404; scm3-15 (amino_acid_mutation, Not assayed or wild type, microscopy) PMID:19217404; 3 more
- mis18 (kinetochore protein Mis18): mis18-262 (amino_acid_mutation, Not assayed or wild type, Chromatin immunoprecipitation experiment) PMID:28904333; mis18-262 (amino_acid_mutation, Not assayed or wild type, gel electrophoresis) PMID:15369671
- ies6 (Ino80 complex subunit Les6): ies6delta (deletion, Chromatin immunoprecipitation experiment) PMID:28904333
- mis17 (kinetochore protein Mis17): mis17-362 (amino_acid_mutation, Not assayed or wild type, gel electrophoresis) PMID:15369671
- ams2 (GATA-type transcription factor Ams2): ams2::ura4 (disruption, Null, microscopy) PMID:12535531
- sim4 (kinetochore protein sim4): sim4-193 (unknown, Not assayed or wild type, microscopy) PMID:12719471

Phenotype: decreased CENP-A containing chromatin assembly
A cellular process phenotype observed in the vegetative growth phase of the life cycle in which the formation of chromatin containing the histone H3 variant CenH3 (also called CENP-A; Cnp1 in S. pombe) occurs to a lower extent than normal. CENP-A-containing nucleosomes are normally assembled into chromatin at the centromeres, encompassing the central core and centromeric inner repeat regions.
Identifier: FYPO:0003740
Synonyms: decreased CENP-A containing nucleosome assembly at centromere; decreased CENP-A containing nucleosome assembly during vegetative growth; decreased centromere-specific histone exchange; decreased centromere-specific nucleosome assembly; decreased centromeric DNA replication-independent nucleosome assembly; decreased DNA replication-independent nucleosome assembly at centromere
Parent terms: is a abnormal CENP-A containing chromatin assembly; is a abnormal chromatin remodeling
